GO term: dynein heavy chain binding
Species: Schizosaccharomyces pombe
Database: Gene Ontology annotations
Description: Binding to a heavy chain of the dynein complex.
Identifier: GO:0045504
Parent terms: is a protein binding
Aspect: molecular function
Evidence codes: IBA biological aspect of ancestor

Genes annotated directly (2):
- dic1 (meiotic dynein intermediate chain Dic1): enables, IBA
- dli1 (meiotic dynein intermediate light chain Dli1/Dil1): enables, IBA
